Ventricular Premature Complexes
Homo sapiens, Harmonizome dataset HuGE Navigator Gene-Phenotype Associations

Set type: phenotype
Association: gene-phenotype associations by automated GWAS curation
Measurement: genetic association by text-mining

Genes (7):
- SCN5A (sodium voltage-gated channel alpha subunit 5)
- AGT (angiotensinogen)
- IL6 (interleukin 6)
- AGTR1 (angiotensin II receptor type 1)
- CYP11B2 (cytochrome P450 family 11 subfamily B member 2)
- CMA1 (chymase 1)
- CYP2D6 (cytochrome P450 family 2 subfamily D member 6 (gene/pseudogene))
